# vinpocetine

Organism: Homo sapiens
Source: DSigDB
Evidence: PubChem bioassay activity

Targets (7):
- ABCB1 (ATP binding cassette subfamily B member 1)
- AHR (aryl hydrocarbon receptor): Potency 11.8832 uM
- AR (androgen receptor): Ratio Potency (uM) 25.8222 uM
- DRD1 (dopamine receptor D1): Potency 3.2641 uM
- EHMT2 (euchromatic histone lysine methyltransferase 2): Potency 22.3872 uM
- KCNH2 (potassium voltage-gated channel subfamily H member 2): Potency 0.1413 uM
- KCNQ1 (potassium voltage-gated channel subfamily Q member 1)
